Organism: Candida dubliniensis CD36
Source: Gene Ontology annotations
Aspect: biological process
Evidence codes: IEA electronic annotation

Genes annotated directly: acts upstream of or within, IEA (4):
- SMC1 (cohesin subunit)
- SMC2 (condensin subunit)
- SMC3 (cohesin subunit)
- SMC4 (condensin subunit)

Further genes annotated to more specific terms (57):
AFL1, ARP8, BRN1, BUB1, CD36_04230, CD36_09960, CD36_10560, CD36_25080, CD36_27700, CD36_27820, CD36_30090, CD36_32280, CD36_34770, CD36_35175, CD36_45000, CD36_46680, CD36_65610, CD36_71660, CD36_82450, CD36_84700, CDC14, CDC23, CDC28, CDC5, CHL4,
CLB2, CLB4, CMD1, DDC1, HHT2, HHT21, HTA1, HTA3, IPL1, KAR3, MCD1, MEC3, MSH2, MSH3, MSH6, NUF2, PDS5, PMS1, POL2, PPH21, RAD32, RAD51, RFA1, SGS1, SMT3,
SPC98, TBF1, TEN1, TOP2, TPD3, TUB4, YCS4

GO term: chromosome organization
A process that is carried out at the cellular level that results in the assembly, arrangement of constituent parts, or disassembly of chromosomes, structures composed of a very long molecule of DNA and associated proteins that carries hereditary information. This term covers covalent modifications at the molecular level as well as spatial relationships among the major components of a chromosome.
Identifier: GO:0051276
Synonyms: chromosome organisation; DNA condensation
Parent terms: is a organelle organization
Child terms with annotated genes: sister chromatid segregation (29); sister chromatid cohesion (10); chromosome condensation (4); telomere organization (9); maintenance of DNA repeat elements (6); kinetochore organization (7); chromosome organization involved in meiotic cell cycle (6)
